Organism: Homo sapiens
Source: Harmonizome dataset Reactome Pathways 2014
Set type: pathway

Genes (41):
CCNT1 NCOR1 JUNB PPM1A SMAD2 UBA52 NCOR2 TGIF1 SMURF2 SP1 SKIL HDAC1 UBB PARP1 SMAD7 MEN1 USP9X TFDP2 RBL1 SERPINE1 SKI UBC MYC E2F5 TFDP1
E2F4 NEDD4L SMAD4 RPS27A TRIM33 UBE2D1 RNF111 CCNC CDK8 CDK9 WWTR1 TGIF2 UBE2D3 SMAD3 CDKN2B CCNT2

Gene list: Transcriptional activity of SMAD2/SMAD3:SMAD4 heterotrimer
Link: http://www.reactome.org/PathwayBrowser/#/R-HSA-2173793
